# GO0071354 cellular response to interleukin 6

Organism: Mus musculus
Source: miEAA, miRWalk GO mature

microRNAs (1):
- mmu-miR-15a-5p
